3'-flap-structured DNA binding (GO:0070337)
Mus musculus, miEAA, GO Annotations indirect mature

microRNAs (12):
mmu-miR-871-5p mmu-miR-669m-5p mmu-miR-5104 mmu-miR-466n-5p mmu-miR-466h-5p mmu-miR-466i-5p mmu-miR-466l-5p mmu-miR-452-3p mmu-miR-466d-5p mmu-miR-466m-5p mmu-miR-466j mmu-miR-466k
